# transverse gyri, right

Organism: Homo sapiens
Source: Harmonizome dataset Allen Brain Atlas Adult Human Brain Tissue Gene Expression Profiles
Set type: tissue
Association: gene-tissue associations by differential expression of gene across tissues
Measurement: gene expression by microarray

High expression (205):
ANPEP, PIGQ, SLC39A12-AS1, HERC6, CYP2F1, DMRT3, AREG, SPIRE1, FFAR3, CFHR4, TMEM169, DTX4, SARDH, DGCR2, RGP1, PRDM15, HCCS, PRKN, P2RY6, PLN, CRACR2A, NOX4, POMK, CASC15, GAS2L2,
TNFRSF4, RNA28S5, OR2AK2, RLIG1, RPTOR, MST1R, OTOGL, PCDHB16, AMIGO1, HAPSTR1, ECE1, SPAG4, DEPDC4, LINC00552, LMOD3, TGM7, MAST4, ZCCHC3, SLC22A6, ZNF239, SEPTIN14, SLC6A20, GOPC, FETUB, U2AF2,
SNHG28, SERPINB10, ZNF215, TXNDC16, STX19, CDH20, RMI2, MFHAS1, LOC652276, BMP8B, POLR2K, TRAPPC6B, SMIM12, WNT10B, CCDC157, BCL2L2, ZNF592, CD99L2, MGAT3, TNPO2, FAM168A, C4orf50, DKK2, MACIR, CEMIP,
SPINK9, RASA3, KRTAP12-1, CSTF2T, CXCL11, MRPL44, LOC728637, BTBD1, DTL, B4GALNT3, DUSP7, FEM1B, ATP9A, AFAP1-AS1, OR2L13, ATRN, VPS26C, EMILIN3, ZC3H7B, ZNF7, TPMT, VCX3A, BMS1P12, TPPP, ISLR2,
RNF6, SYT7, MYOZ2, MARCHF6, EXO1, CPN1, MGP, ULK4, IQCF3, LRRC43, LOC200726, GID4, SLC25A52, MAGEE1, KIF1A, NNT, GRIK3, VPS37C, A4GALT, LINC00470, PPP1R16B, C2CD3, EVC, TTLL11, BTBD8,
CYS1, GRIN1, PTGS2, POFUT1, SP140L, ACTN4, FBXO10, OTUD5, CHRDL2, HECW2, PCDHB11, VWA2, XPO7, RAD9A, HOOK3, TPRXL, MINAR2, IP6K1, CACNA1D, RGS12, RC3H2, ZNF575, ARFGAP1, OSTN, CCSAP,
KIAA0753, GJD4, MRM1, ZBTB4, HECA, BAIAP2-DT, IPO7, PRKG2, DCSTAMP, HIVEP2, ARHGEF18, CTIF, SPCS3, SYT13, LARS2, ANKRD31, DNAJC5G, PKNOX2, FERRY3, SORCS2, PPP1R26, ZNF780B, KCNH7, EML6, PHLDB2,
THOP1, WIPI2, SCAMP5, ZFR, C1QTNF4, TEX47, OR13C2, ABCB8, TMED6, VIPR2, LCN9, DMXL2, CDK5R1, USP12, WIZ, DDX41, COBL, GNAQ, TAF6L, CPLANE2, ACVR1B, AGFG1, ADAMTS10, TMLHE, ZNF628,
LIN54, SPRYD3, ALDH1A2, GNB1, CNN1

Low expression (906):
CYP11A1, ANGPT4, CENPM, OR2A1, SPPL2C, HTR6, C11orf16, DEFB135, LRIT2, FAM180A, IGFL3, AFDN-DT, FAM215A, RIPPLY1, KRTAP10-2, KLHDC10, INHBE, RAD17, TMBIM4, OR6C65, PTPRCAP, SEC24B, ADAM7, IL23A, LOC729173,
AQR, LAX1, VCAN, CDX1, FSTL3, TRGV5, CATSPER3, LOC389842, DEFB123, CD151, HTR3C, LSR, TTC36, CALHM3, LMF2, OR4K2, KIRREL1, GAL3ST3, PRSS58, FBXL22, LOC440570, OXER1, IL12RB1, SLC22A13, RRN3,
DHX34, DSCR10, OR2T12, SFTPB, ZSWIM9, FAM90A27P, CLIC6, MYADML, GAFA1, IL27, FOXR1, SLC34A2, PEX11G, AGXT, OR13A1, PNPLA5, SHMT1, ZSWIM8, DHRS4L1, LOC100130938, ECEL1, RIPK4, DHX40, CNMD, CKM,
OR2AG2, GPX2, PTGES2-DT, KRTAP3-1, NPFFR1, SCML1, IL10RB, DCST2, TTC4, LOC728470, UPK2, CORO1B, ZNF296, SPACA3, TRPM5, IBA57, DND1P2, CD1B, OR2W3, LOC148709, OR2B11, ETV3, SNAI3, GCK, SLCO6A1,
PATE3, ITPRIP, SHQ1, HHLA2, LINC00339, CCL22, KCNJ13, TAS2R39, NLRP9, SAMD10, SWSAP1, IL9R, PSMB11, SPDYE2, TMCO1, LOC729088, LTBP2, PRMT3, ASB9, TBX10, TRIP10, KRTAP4-12, ZNF548, BCORL1, CEACAM1,
GORASP1, ZNF263, SLC4A5, LOC646999, CASP2, USP41P, KDELR3, P2RY8, LCN12, LRRC10, RBM8A, KCNG4, OR1J4, IZUMO2, TMEM80, OR4D2, DUXA, CA5A, LOC100288798, GJA8, CCL21, PHC1, HCN3, CGB2, SCTR,
MMP25, KRTAP13-1, IRF8, LGALS14, SSR4P1, C3orf22, SPRR3, RNASE13, HPS3, C16orf90, PIGB, PCDHB19P, FBXL19-AS1, SLC25A47, DEFB118, TAAR8, KRT7, TMEM255A, DUOXA2, HSD11B2, FGD2, TTLL9, SEPHS1P4, KLHL21, NKAIN1,
LOC390760, RUSC1-AS1, TMEM182, BET1, CHST4, SUN5, TSPY1, ALG12, SOAT1, ESRRB, SLC16A5, PHF1, KIF20A, APCS, CD300LB, SPANXN5, GPHB5, FLJ21408, SERHL, B3GNT8, SACK1E, PLEK, OR51S1, PRSS36, ZMYND15,
SOCS1, RSU1, KRTAP10-5, ATAD3C, PLOD1, SPATA31J1, KLK15, ATP4B, CALCA, GPR156, CYP4A11, PROP1, RASSF10, KRTAP8-1, ZNF799, APCDD1L, C15orf40, SPRR2C, CYP2A13, XRCC3, GKN1, OR5H1, GFI1B, LINC02381, VNN2,
DKK4, LTA, SCN4A, PTCH2, BHLHA15, MAP4K1, KRTAP4-2, DNAAF8, HLA-DQA1, ORM2, UGT3A1, H3C11, SLC52A1, CTTN, KISS1, EBI3, KRTAP5-8, OR8B8, SPIB, DIRC1, SLC25A35, SLC23A3, NAP1L4, EFCAB12, ADORA2A,
WFDC3, SIGLEC17P, MIR1-1HG, STX11, TAGAP, LOC646127, CCL17, CD19, ACE, VPREB1, OR2H2, PLA2G12B, GAPDHS, KRTAP5-7, MYMK, KRTAP23-1, TGFA, CEP85, CDKN2A-AS1, NPAT, C1orf226, OR10A2, BNIPL, KRT18P55, MRGPRD,
GJB7, ACCSL, CDIPTOSP, NCF1C, TIMP4, TMPRSS7, SLC16A11, KRTAP5-10, DEFB115, NXPH4, DNAH17, MGC70870, PYROXD2, ASB4, ANKRD40CL, SPEM1, TMEM87A, KRT32, MAMSTR, ESPN, MIXL1, ZNF407-AS1, IPO4, CCL24, CLEC10A,
PSMC5, TMEM129, PRR23B, TTC22, WFS1, ZNF688, HDHD3, TCL6, PLA2G10, HM13, CFAP184, LOC100132644, KCNE2, PRR23A, F9, DAB2, TRPV6, PCBP3, SLC13A2, PRDX3, SEC14L4, NHERF2, DIABLO, AURKB, HRCT1,
GLMP, CD27, ODAD1, MYBL2, HCAR1, MUSK, PCGF2, ABCG8, BAGE, SMTNL1, PRSS42P, SERTAD3, CLDND2, MTHFD1L, PIP, HOXA11, IL26, CHMP4C, OR2AT4, ARHGEF19, LOC388692, LHFPL7, KCNV2, FAM163A, CCIN,
CAPN8, SYCE2, NPW, CNTROB, TROAP, GLB1L2, PHKG1, KASH5, HAP1, HOXD11, MYO3A, SCRT2, PGBDF, ESCO1, KRTAP4-11, LINC00847, PARD6G, C2orf42, LYZL1, DCT, PDCD4, DDX11L2, EPHA1, CR1, CD14,
CLEC12A, MAS1L, TULP2, CREB3L4, OR4A15, GPR139, HMGCS2, PTX3, IFNL2, ACTL9, MIOX, LOC644135, LY6G5C, DLX3, RPL14, RASGRP4, CDC45, ORAI3, CRCT1, LRRC37A6P, HEATR5B, LOC100132977, CNPPD1, UGT1A9, HS3ST3A1,
ZBED10P, AEN, ESM1, DNAAF3, FEN1, TP53TG3, SLC17A4, APOBEC3B, SMAGP, HOXD9, NCKAP5L, EME2, GABRP, TAAR5, KCNH2, GRB7, KRT9, EXOC3L2, ENO4, SMIM20, CR2, HSPC081, PYY, C8orf88, C18orf32,
CHAC2, LOC646517, DDX52, TLR2, CCL25, LMAN1L, OR5V1, IP6K2, IL6, OR5C1, IQCF2, AZI2, SIGIRR, SPINT3, NKAPD1, FIRRM, WBP1L, LRG1, OR5F1, EEF1AKMT3, OR10Q1, HCG22, TMEM201, CYP17A1, ZNF589,
DKKL1, PXDC1, ANKRD22, SLC10A7, OLFML3, ADAM29, ASF1B, OR2A14, KRTAP20-2, ARHGEF15, RARA, SOCS6, NLRP1, KRTAP2-1, OR7E5P, UPB1, PCDHGB1, ME2, SPG21, CFAP73, SLC4A1, ADGRF2P, DOLK, PSORS1C2, GPR15,
SON, C6orf141, SUSD3, KRTAP9-8, SELENOT, UBE2J2, LINC01126, IHH, OR2B2, DHX15, CLRN2, NLRC5, PTK7, RNF126, LIMS1, OR1D2, FSCB, HESX1, TBC1D3P5, ELP5, MAP3K19, FTMT, UCN3, UGT2B10, CASTOR1,
MTFR1L, LOC100289290, MLYCD, SLC66A1, KRTAP10-12, SYT9, MBD3L3, KRTAP5-11, BCL2L10, OTOP2, OASL, NLRP6, TFG, ENPP1, IL15RA, RIPPLY3, PSMD10, ACTRT2, PRR21, CACNG4, BPIFB2, CTSG, DISP1, MYO1F, MPHOSPH10,
HCCAT5, ZIC2, LOC400684, OTOF, CTBP1, HNRNPA1L2, FGF7P3, FOXE3, PPBP, NBPF1, ACRBP, TTC17, TFF2, RASL12, DHRS4L2, SLAMF9, OR8B3, C19orf25, RGS19, CCDC15, SWT1, GTF2IRD1, LCE6A, PIPOX, ACKR4,
RBM3, TMEM40, EVPLL, LOC100131582, PEAR1, RNF222, PKN2, WFDC8, TBX21, FAM138F, C16orf86, CILP, CEP97, GFRAL, ZFP28, FCER1G, NUP188, GPR3, OSR2, GLIS2, SLC4A2, TMEM278, MKS1, NATD1, CYP3A43,
SFN, LOC100128288, HLA-DQA2, OR52N2, FBXO24, KLHL33, B4GALT7, ITGB7, PPP4C, RPS6KA1, PRR34, CENPQ, ZNHIT6, RETN, HMX2, KCNJ14, KRTAP10-3, PRRX1, APOBEC3D, NCR3, ALX1, KRTAP10-9, BAZ1B, TMEM253, C2orf76,
PRRC2C, ARHGEF39, C9orf50, BPIFB3, ANKRD20A7P, PEPD, VEGFD, SPDYC, MCM9, PIH1D2, LDHC, LINC01590, NSA2, SLC36A3, GP1BA, SRBD1, ASF1A, KRTAP6-2, APOL6, MPPE1, FAM225B, AFG2A, EGFLAM, ZNF440, ZNF491,
PROM2, G6PC3, MRPL45P2, FAM114A2, SELENOS, ZNF678, SPACA6, ZNF451, MDFI, TSC22D3, JAK3, SLFN12, ABCG4, XCR1, FAM74A1, IGFN1, NHLH1, MPO, ZNF227, POM121L12, HKDC1, CCDC66, SYK, ALDH18A1, OR52R1,
OR1F2P, CDCA3, CD28, SSTR5, HDGFL1, CDA, FRMPD3, MFRP, CLCF1, DARS2, KCNK7, GZMB, DCAF4L2, TRIM74, IDH1, LMOD2, CCT8L2, CD37, TFF3, PIGS, RNF185, ABT1, IL17A, CENPVL1, KRTAP10-1,
OR10V1, TFAP2C, DNAJC12, C11orf42, ZC3HC1, MTHFSD, KLK3, SPATA31E1, AQP2, POLR1HASP, PHKA2, OSER1, ZNF324B, ANKLE1, OR10P1, TTC24, ARFGAP2, HELZ, COL8A2, CARD17P, GHRHR, JAGN1, MAB21L2, HOXB4, KRTAP1-3,
SPANXA2-OT1, DHRS4, FOXF1, TBX5, PRSS21, IFNAR2, MAPKAP1, FGF6, DNAJB6, FAM238B, TMEM18, HLA-DOA, ALOX15B, OR4X2, LINC02908, PRM2, KCNG2, TIGD6, NME4, AP3M1, ASB12, HERC2P4, FOXB2, DCDC2B, ATRAID,
KCNJ5-AS1, FAM24A, TREX1, APEX1, MYADM, TTC38, GOLT1A, AK9, LINC01530, SESN2, DRAM2, AGBL2, RANBP3, RWDD4, SLC22A1, ARL13B, DPF2, DACT2, LHB, CPA4, SIGMAR1, CYSLTR1, MBD6, COG7, KRT81,
C6orf132, JADE3, ACY3, PLPP4, CHIA, ADAMDEC1, CSH1, NAT8B, SIX3, OR4K1, CYP20A1, GLB1, CATIP, BTBD18, GPRC5C, TTPA, ADAMTSL5, MOS, RHPN2P1, RIC8B, TMEM239, EPB41L4A-AS2, ZNF132, BLZF1, EFNA4,
PRKACG, GOLGA2P5, NPY4R, SPATA25, GLTPD2, SP100, LACTBL1, CCL15, HNF1A-AS1, FLVCR1-DT, HRH4, FBXO5, TMED10P1, RARG, TSNARE1, AQP8, PPP1R36, SRRM1, AMELY, KYNU, MRPL11, PKMYT1, SCP2D1-AS1, SYTL3, ACKR5,
SNX16, ATF7, LCN6, THAP5, SLC7A6, ASB8, SMCR5, TEKT4, SEL1L, ANG, FFAR2, NEUROG1, PSMD5, ITGB2, NRROS, IFNA1, MSLNL, LAIR1, SPDYA, LINC00671, PTCRA, NPCDR1, OR14C36, FXN, PRKX,
PITHD1, SPRR4, COPZ1, FSCN2, APOL1, TRAIP, ICAM4, KRTAP4-5, CLN5, GATD3, LINC00602, LOC284600, TIGD4, VGLL3, NUAK2, YIPF6, CSAG4, GDPD3, HNRNPF, CEL, TAF2, HLA-DPB2, SIGLEC5, FAM91A1, NRL,
FGF3, ZFP90, RORC, CD83, SPI1, ZNF582, LOC100132062, GLYATL1P4, TNFRSF8, CASP1, SMR3A, BAALC-AS2, NPM1, COL6A3, DENND2C, NXNL1, KRTAP11-1, ALG2, RRM2, ADH1C, SLC6A3, HPS1, MRGPRX4, ELMOD2, AARS2,
TAS2R1, ACTL8, IGLON5, TCL1A, FOXI3, NKX2-5, SLC2A11, LOC284648, MICB, CES1, TTLL8, TOGARAM2, CDK12, TNP2, PLD4, PP14571, HMGA2, ADCY8, SLC43A3, ZNF676, CACNG1, SLC14A2, ZNF446, MIR4453HG, HMGB1P16,
CEBPE, RNPS1, CABP5, RPP25L, DDIT3, TNFRSF10A
